muscle glycogen storage disease
Mus musculus, Alliance of Genome Resources disease annotations

A glycogen storage disease charaterized by childhood-onset condition with exercise intolerance, arrhythmia, cardiomyopathy, and sudden death that has material basis in homozygous mutation in the GYS1 gene which encodes muscle glycogen synthase, on chromosome 19q13.

Identifier: DOID:0061272
Synonyms: Glycogen Storage Disease 0, Muscle; GLYCOGEN STORAGE DISEASE DUE TO MUSCLE AND HEART GLYCOGEN SYNTHASE DEFICIENCY; GSD 0b; GSD0B; GYS1-RELATED CONDITION; Muscle Glycogen Synthase Deficiency
Parent terms: is a autosomal recessive disease; is a glycogen storage disease
Evidence codes: IEA electronic annotation

Associated genes (1):
- Gys1 (glycogen synthase 1, muscle): implicated via orthology, IEA based on GYS1 (Hsa)
